Organism: Mus musculus
Source: DIANA-TarBase v9

Targets supported by HITS-CLIP (1):
- Dnajc16 (DnaJ heat shock protein family (Hsp40) member C16)

microRNA: mmu-miR-7032-3p
